# aspartate carbamoyltransferase activity

Organism: Aspergillus nidulans FGSC A4
Source: Gene Ontology annotations
Aspect: molecular function
Evidence codes: IBA biological aspect of ancestor; IEA electronic annotation; ISS sequence or structural similarity; TAS traceable author statement

Catalysis of the reaction: L-aspartate + carbamoyl phosphate = N-carbamoyl-L-aspartate + H+ + phosphate.

Genes annotated directly (1):
- pyrABCN: enables, TAS PMID:10417650; IBA; IEA; ISS

Identifier: GO:0004070
Parent terms: is a carboxyl- or carbamoyltransferase activity
